Organism: Canis lupus familiaris
Source: Gene Ontology annotations
Aspect: biological process
Evidence codes: IEA electronic annotation

Genes annotated directly: involved in, IEA (6):
- SLC29A3 (solute carrier family 29 member 3)
- SLC29A1 (solute carrier family 29 member 1)
- A0A8I3MH80
- SLC28A3 (solute carrier family 28 member 3)
- SLC29A2 (solute carrier family 29 member 2)
- A0A8I3MH62

GO term: purine nucleobase transmembrane transport
The process in which a purine nucleobase is transported across a membrane.
Identifier: GO:1904823
Parent terms: is a purine nucleobase transport; is a purine-containing compound transmembrane transport
Child terms with annotated genes: guanine transmembrane transport (3)
